IRX1 (iroquois homeobox 1)
Homo sapiens, ChEA3 tissue library, breast

Content: genes co-expressed with the factor in samples of this tissue

Co-expressed genes (300):
IL34, HS3ST2, SOSTDC1, CA3, KLK10, WFDC2, PROM1, KLK7, NEURL3, CCL28, SLC34A2, BBOX1, FOXI1, NGFR, MELTF, PIGR, PCDH8, NANOS1, NTRK2, KLK5, CFTR, TACSTD2, RP11-65B7.2, LOXL4, KLK8,
KRT23, DEFB1, NDRG2, NOXO1, BBLN, TRPV4, ATP6V1B1, DAB2IP, PDLIM4, PI3, KLK6, RPTN, KRT15, GSTA1, TAGLN, PYGB, FZD1, GABRP, SOWAHB, CITED4, GNA11, VWA1, MIA, NCMAP, CTC-518B2.8,
MMP7, SH3RF2, LTF, TFCP2L1, CDC42EP5, IGFL1, PLA2R1, FJX1, C6orf15, FGFBP1, SORBS2, KIT, FZD7, TMEM213, NCK2, LYNX1, ARL4C, RP11-206P5.1, CXCL16, CLDN8, SYNM, MGP, PTN, KRT7, TMEM238,
TMEM51, IFFO2, HADH, TMPRSS11E, ADCYAP1, PADI2, TRABD2B, CX3CL1, SLPI, SMPX, CEACAM1, SOX9, RASSF10, CRABP1, RBPMS, RCAN2, TINAGL1, GMDS, MICALL1, CLDN11, FAHD2A, EPHB3, SLC28A3, FAM20C, MYO5B,
CCDC9B, KLHL21, SOX10, TMEM102, CMTM7, MEX3D, ANO4, CSRP1, F8A2, FBXO2, BHLHE41, RNF225, AGAP1, TSPO, MMP12, GCHFR, CLDN10, MMP15, IRS2, GRAMD2B, MRAS, SFRP1, MVD, CDC42EP1, RHCG,
AC234582.1, TTC9, GIPC1, AC138028.1, ATP6V1G3, KLK9, MFGE8, HSPD1P21, RP1-172H20.4, SNORC, IRX4, NPM2, ARSA, CNMD, FGFBP2, TOLLIP, ACTN1, LSR, CARD10, MYH9, DCHS2, CHPF, C1orf122, ZPLD1, MTUS1,
ARVCF, DGCR2, CYB5R2, SLC66A2, C1orf116, MYL9, LY6E, POPDC1, FBLIM1, ALDH1A3, SPRR3, PRSS8, DLL1, CD59, DAPK3, PRRG2, ENTREP1, RASD1, GLIPR1, BACE2, CAPN1, JPH2, ENDOG, SHF, FRMD8,
ARID5A, EFEMP1, AC006262.11, KCNN4, VWA5A, SPINK7, CCL2, CDH19, RCAN1, HAPLN3, CEBPD, MPC1, ZNF219, HOXA7, ITGB8, FSCN1, SLC25A23, KDR, TTC22, MGARP, ZNF524, NPC2, CARD18, ACTBL2, CSNK1G2,
ANXA3, KRT6B, RAB43, RDH10, PALLD, SLC5A1, GLYATL2, TMPRSS2, CYYR1, HS3ST1, RP11-467J12.4, KAZN, IGFL1P1, MGAT4B, P3H2, ATP13A2, PGBD5, PRSS12, ST6GALNAC5, PPP1R14C, CRB3, BCR, PKP3, FIBIN, SLC20A2,
SNX18, PICK1, PGLS, TUBA1A, GAS6, PPP2R5B, SLC75A1, RASAL1, RP11-123J14.4, APCDD1, TRIM47, GALNT11, VPS37B, FAM167B, STK11, RP11-302F12.1, FAM3D, PHLDA3, TLR2, FUT2, CEACAM7, ZYX, KRT16, PROM2, CALB2,
STAC2, FURIN, ETHE1, GPX1, TICAM1, DEFA10P, SPHK1, FDFT1, TPM1, HES4, AHDC1, LITAF, CLIP4, MPZL1, SAV1, FAM89B, BIN3, DMKN, ANXA11, AGAP3, TPGS1, SPINK5, UBTD1, TMEM129, TGFB1I1,
ZNF358, SREBF2, ACSL1, TLE5, RTKN, TPRG1L, PLCD1, MAL, SACK1F, PXDC1, NCOA7, SH3GL1, CEBPB, STIM1, TRIM29, CBLC, BPGM, B4GALNT3, SIRPA, ADRA2B, C22orf23, ACSS2, DGKI, SERINC2, ID4
